GO term: cellular senescence
Species: Macaca mulatta
Database: Gene Ontology annotations
Description: A cell aging process stimulated in response to cellular stress, whereby normal cells lose the ability to divide through irreversible cell cycle arrest.
Identifier: GO:0090398
Parent terms: is a cellular process; part of cellular response to stress
Child terms with annotated genes: stress-induced premature senescence (6); oncogene-induced cell senescence (3)
Aspect: biological process
Evidence codes: IBA biological aspect of ancestor; IEA electronic annotation; ISS sequence or structural similarity

Genes annotated directly (3):
- TP53 (tumor protein p53): involved in, IEA; ISS
- ECRG4 (ECRG4 augurin precursor): involved in, IBA
- HRAS (HRas proto-oncogene, GTPase): involved in, IBA; IEA

Genes annotated directly: involved in, IEA (24):
TBX3, MAP2K7, NSMCE2, SRF, OPA1, ID2, TBX2, WRN, MAP2K1, MAPK9, MAPK8, CDKN1A, MAPK14, EVI5L, MAP2K6, KAT6A, NPM1, PRKCD, PML, MAP2K3, MAPK10, MAPK11, CALR, SMC6

Further genes annotated to more specific terms (6):
- HMGA2 (high mobility group AT-hook 2)
- MAPKAPK5 (MAPK activated protein kinase 5)
- PLA2R1 (phospholipase A2 receptor 1)
- SIRT1 (sirtuin 1)
- SPI1 (Spi-1 proto-oncogene)
- WNT16 (Wnt family member 16)
